T helper2 (Th2) cell, Undefined
Mus musculus, CellMarker 2.0

Cell Ontology: CL:0000546
Tissue: Undefined
Condition: normal

Marker genes (11):
- Batf (basic leucine zipper transcription factor, ATF-like): company (PMID )
- CD194: company (PMID )
- CD198: company (PMID )
- CD294: company (PMID )
- CD365: company (PMID )
- Cxcr4 (C-X-C motif chemokine receptor 4): reported as CD184; company (PMID )
- Gata3 (GATA binding protein 3): company (PMID )
- IL-33R: company (PMID )
- Il25 (interleukin 25): company (PMID )
- Irf4 (interferon regulatory factor 4): company (PMID )
- Stat6 (signal transducer and activator of transcription 6): company (PMID )
